Organism: Caenorhabditis elegans
Source: WormEnrichr library GO Biological Process GeneRIF Predicted zscore
Set type: genes predicted for the term from their co-expression with genes already linked to it

Genes (200):
gap-1, aex-3, C03H5.6, unc-82, plc-1, mef-2, unc-41, nep-11, jnk-1, H11E01.3, sipa-1, unc-53, saeg-1, pef-1, lin-2, cca-1, cest-19, rpy-1, unc-80, fmil-1, kvs-3, cab-1, T28D6.4, gcy-28, unc-104,
gbb-2, rimb-1, mpz-1, unc-70, rhgf-1, egl-8, dkf-2, unc-49, lfi-1, B0198.3, rbf-1, wdfy-3, trp-2, ZC581.9, nep-26, egl-19, hif-1, rbc-1, syd-1, nlg-1, kin-29, mgl-3, ceh-18, spv-1, C34F6.10,
C26D10.6, gpa-7, dop-2, unc-68, dmsr-1, tom-1, cfi-1, klp-4, lin-14, kcc-2, cha-1, tub-2, unc-18, unc-31, unc-36, pitp-1, K05F1.6, T28D6.5, ptp-1, bug-1, bam-2, gpcp-1, grk-2, unc-9, clip-1,
glt-4, ida-1, lev-10, ilcr-1, pde-1, atgp-1, F32B5.7, Y54G2A.26, daf-5, T13H5.1, trk-1, pde-6, unc-16, H10E21.5, cla-1, slo-2, mgl-2, T23F2.2, ptp-3, dyn-1, abts-3, unc-64, unc-44, dyc-1, sma-9,
unc-13, kin-1, ccb-1, xbx-5, T12A7.2, seb-3, exp-2, gar-2, frm-3, clh-2, dgk-5, syg-1, dgk-3, pll-1, jph-1, scd-2, F10E7.9, F28C1.3, cccp-1, nkb-1, tba-5, F54G2.1, mfsd-6, nrx-1, unc-79,
ncs-2, unc-7, nep-21, ncx-4, pde-4, qui-1, Y64G10A.7, jip-1, unc-10, plx-2, mca-3, dnbp-1, inx-1, unc-2, arcp-1, dgk-1, pdfr-1, ckr-2, unc-103, exc-7, mec-1, lgc-39, egl-10, slo-1, cdka-1,
ncr-1, DH11.5, nrsn-1, gbb-1, jac-1, lec-3, hda-4, mig-39, unc-14, nhr-88, lin-59, kin-2, tpa-1, shl-1, ace-2, rig-6, cdh-1, kcnl-1, cpna-5, aat-5, egl-2, zoo-1, F28E10.1, nep-2, tax-6,
lim-9, gfrl-1, unc-77, tmc-1, rpm-1, zfh-2, unc-73, rgs-6, twk-2, olrn-1, nca-2, marc-5, par-1, amt-3, lgc-50, ncx-2, eat-4, dmsr-8, ptl-1, dop-5, F21D12.3, unc-43, camt-1, dlk-1, mrp-1

Set: calcium ion transport (GO:0006816)
